# nervous system inclusion bodies

Organism: Mus musculus
Source: Mouse Genome Informatics, Mammalian Phenotype annotations of single-gene genotypes

nuclear or cytoplasmic aggregates of stainable substances within cells of the nervous system

Genes whose perturbation gives this phenotype (4):
- Psap (prosaposin): Psap<tm2.1Juma>/Psap<tm2.1Juma> PMID:20175216; Psap<tm1Suz>/Psap<tm2.1Juma> PMID:20175216
- Nefl (neurofilament, light polypeptide): Nefl<tm2.1Liem>/Nefl<+> PMID:25552649
- Grn (granulin): Grn<tm1.1Hiok>/Grn<+> PMID:29382817
- Gt(ROSA)26Sor (gene trap ROSA 26, Philippe Soriano): Gt(ROSA)26Sor<tm47(HTT)Arte>/Gt(ROSA)26Sor<+> PMID:26025364; Gt(ROSA)26Sor<tm48(HTT)Arte>/Gt(ROSA)26Sor<+> PMID:26025364

Further genes annotated to more specific terms (37):
Gba1 Gigyf2 Epm2a Chchd2 Lag3 Ide Tmem175 Klc1 Ldlr Pla2g6 Slc18a2 Adnp Flot1 Psen1 Arcn1 Nhlrc1 Prkn Lrrk2 Stub1 Vps35 Il33 Cav1 Sorcs1 Immt Nr1h2
Sorl1 Csf1 Khdrbs2 Cfh Hspa4 Atp13a2 Pitrm1 Trib2 Pin1 Apoe App Zbtb20

Identifier: MP:0014062
Parent terms: is a abnormal nervous system morphology
Child terms with annotated genes: amyloid beta deposits (16); tau protein deposits (14); alpha-synuclein inclusion body (8); Lafora bodies (2); Lewy bodies (2)
